Aortic atherosclerotic lesion
Homo sapiens, Human Phenotype Ontology gene annotations

The presence of atheromas or atherosclerotic plaques in the aorta.

Identifier: HP:0012397
Synonyms: Atherosclerosis of the aorta; Atherosclerotic changes of aorta
Parent terms: is a Abnormal aortic morphology; is a Atherosclerosis

Genes with this phenotype in their diseases (9):
- APOB (apolipoprotein B): Homozygous familial hypercholesterolemia (ORPHA:391665, frequent)
- LMNA (lamin A/C): LMNA-related cardiocutaneous progeria syndrome (ORPHA:363618, very frequent)
- CYP7A1 (cytochrome P450 family 7 subfamily A member 1): Hypercholesterolemia due to cholesterol 7alpha-hydroxylase deficiency (ORPHA:209902, frequent)
- LDLRAP1 (low density lipoprotein receptor adaptor protein 1): Homozygous familial hypercholesterolemia (ORPHA:391665, frequent)
- APOE (apolipoprotein E): Dysbetalipoproteinemia (ORPHA:412, occasional)
- PCSK9 (proprotein convertase subtilisin/kexin type 9): Homozygous familial hypercholesterolemia (ORPHA:391665, frequent)
- LDLR (low density lipoprotein receptor): Homozygous familial hypercholesterolemia (ORPHA:391665, frequent)
- ABCG5 (ATP binding cassette subfamily G member 5): Homozygous familial hypercholesterolemia (ORPHA:391665, frequent)
- ABCG8 (ATP binding cassette subfamily G member 8): Homozygous familial hypercholesterolemia (ORPHA:391665, frequent)
